Organism: Gallus gallus
Source: Gene Ontology annotations
Aspect: cellular component
Evidence codes: IBA biological aspect of ancestor; IEA electronic annotation; ISS sequence or structural similarity

Genes annotated directly (3):
- ATG14 (autophagy related 14): is active in, IEA
- ATG7 (autophagy related 7): is active in, IBA; IEA | located in, IEA
- WDR45B (WD repeat domain 45B): located in, IEA; ISS

Genes annotated directly: is active in, IBA (7):
ATG2A, LOC107055991, ATG3, ULK3, ULK2, BECN1, SNX7

Genes annotated directly: located in, IEA (10):
- RB1CC1 (RB1 inducible coiled-coil 1)
- SQSTM1 (sequestosome 1)
- WIPI1 (WD repeat domain, phosphoinositide interacting 1)
- ATG13 (autophagy related 13)
- ZFYVE1 (zinc finger FYVE-type containing 1)
- NBR1 (NBR1, autophagy cargo receptor)
- VMP1 (vacuole membrane protein 1)
- WDR45 (WD repeat domain 45)
- WIPI2 (WD repeat domain, phosphoinositide interacting 2)
- PHAF1 (phagosome assembly factor 1)

Genes annotated directly: is active in, IBA | located in, IEA (4):
ATG101 ATG9A BCAS3 ULK1

Further genes annotated to more specific terms (3):
ATG12 STBD1 RAB33B

GO term: phagophore assembly site
Punctate structures proximal to the endoplasmic reticulum which are the sites where the Atg machinery assembles upon autophagy induction.
Identifier: GO:0000407
Synonyms: PAS
Parent terms: is a cellular anatomical structure; part of cytoplasm
Child terms with annotated genes: phagophore assembly site membrane (13)
